Transcription factor: HOXD13 (homeobox D13)
Species: Homo sapiens
Database: ChEA3, Enrichr query co-occurrence library
Content: the 300 genes that most often appear with the factor in gene lists submitted for enrichment analysis

Co-occurring genes (294):
HOXD11, HOXD10, HOXD9, HOXD8, HOXA10, HOXB13, HOXD12, HOXA13, HOXA9, AURKB, EGR1, HOXC10, PITX2, LHX2, PITX1, EN2, FOXF2, HOXC13, GATA3, TWIST1, SOX2, FOS, ZIC2, HOXA11, FOXA1,
HOXB7, DLX1, HOXB9, GATA4, TBX15, WT1, MECOM, GATA2, BARX1, OSER1, NCOA3, TBX2, LEF1, HOXC6, PAX6, HOXC8, KLF4, TINAGL1, ZIC1, HOXA7, PRRX1, FOXA2, HAND2, TFAP2A, TFAP2C,
FOXC1, MSX1, SOX9, MSX2, EVX2, PAX9, FOXQ1, HMGA2, CCND2, HOXC11, WNT5A, MNX1, SIX1, MEIS1, HOXC4, EN1, HOXA5, PXDN, FGFR1, POU4F1, ATF3, DLX2, VSIG2, CXCL10, LGALSL,
MYC, TBX4, ONECUT2, OSR2, LMX1B, PPARG, COL2A1, EMX2, LPAR1, FOXF1, SHOX2, FOXG1, CCN2, DDR2, BCL11A, MEIS2, MAFB, GDF15, BHLHE40, NR2F2, HOXB6, PDGFRA, HOXB2, GATA6, PTP4A3,
PAX3, CACNA1A, TBX5, NPPC, PTGS2, TBX3, CDX2, GBX2, LOXL2, COL1A1, DLEC1, HOXC9, POU3F3, EBF1, EBF3, IGFBP3, ID4, SNAI2, HOXA1, FOXD1, IGFBP5, HOXD1, HOOK1, SLC6A2, SIX2,
BIRC5, ALX4, ALX1, FOXC2, HOXB8, FOXD3, SP8, NRN1, JUN, HAND1, HOOK2, NR2F1, EOMES, EGR2, HOXB3, ISL1, TBX1, ID3, SALL1, POU3F2, NEFL, CYP1B1, THBS1, IRX2, SATB2,
DMRTA2, LHX1, FST, NR4A2, SIM2, SOX17, DLX6, FGFR2, HOXD3, CPA4, GSC, CCND1, OTX1, ISL2, ZIC5, BMP2, BDNF, MRTFA, LHX9, NR5A1, PCDH7, CEBPA, PCDHB16, POU4F2, TBX18,
FGFR3, FBN2, LRIG1, INSM1, RUNX1, ZEB2, DLX5, HOXA3, FOXL2, HOXB5, HOXA2, SFRP1, EVX1, ETS1, ETV4, DSP, DMRT2, HHAT, ADM, ALDH1A2, FEV, TAL1, TLX3, POLR2D, POU3F1,
FOXP2, ONECUT1, CCN1, PAX7, HOXA4, KLF5, CXXC1, COL4A1, MYB, ABCB1, GFRA1, ID1, SFRP2, RUNX3, LHFPL3, ALDH1A3, CDKN2A, COL4A2, PKNOX2, COL12A1, CELSR1, PAX5, FOSL1, SERPINB8, SOX11,
EBF2, EGR3, PAX2, PHOX2B, IGFBP2, GREM1, CADPS2, HAS2, RUNX2, HOXD4, CDKN2B, RET, GLI3, IGF2, LPL, FLI1, ZBTB16, ESR1, GAS1, DKK1, MLF2, IRX3, BCL11B, TIMP3, HEY1,
TFAP2B, CDKN1A, PRDM1, DMRT3, COL1A2, TLX1, FN1, SLIT2, KIT, SGK1, NR5A2, COL3A1, CDH11, GJA1, MEOX2, BMP4, CA2, HOXB4, FBN1, JAG1, BARHL2, FZD9, CAV1, CHD6, BMP7,
CRABP2, ETV1, OLIG2, EFNA2, MEF2C, CDK6, RORA, JUNB, GAD1, OTX2, ADAMTS1, PDPK1, COL5A1, TNC, FOSB, COMP, MAF, SOX21, EFNA5
